GO term: vitamin D metabolic process
Species: Homo sapiens
Database: Gene Ontology annotations
Description: The chemical reactions and pathways involving vitamin D, any of a group of related, fat-soluble compounds that are derived from delta-5,7 steroids and play a central role in calcium metabolism. Specific forms of vitamin D include calciferol (ergocalciferol; vitamin D2) and cholecalciferol (calciol; vitamin D3).
Identifier: GO:0042359
Synonyms: vitamin D metabolism
Parent terms: is a steroid metabolic process
Child terms with annotated genes: vitamin D biosynthetic process (5); vitamin D catabolic process (4); vitamin D3 metabolic process (2)
Aspect: biological process
Evidence codes: IBA biological aspect of ancestor; IDA direct assay; IEA electronic annotation; ISS sequence or structural similarity; TAS traceable author statement

Genes annotated directly (7):
- CYP11A1 (cytochrome P450 family 11 subfamily A member 1): involved in, ISS
- CYP1A1 (cytochrome P450 family 1 subfamily A member 1): involved in, IDA PMID:15546903
- CYP24A1 (cytochrome P450 family 24 subfamily A member 1): involved in, TAS; IEA
- CYP2R1 (cytochrome P450 family 2 subfamily R member 1): involved in, TAS; IBA
- CYP3A4 (cytochrome P450 family 3 subfamily A member 4): involved in, IDA PMID:15546903
- FGF23 (fibroblast growth factor 23): involved in, IEA
- GC (GC vitamin D binding protein): involved in, TAS; IBA

Genes annotated directly: involved in, TAS (6):
CUBN CYP27B1 LGMN LRP2 PIAS4 VDR

Further genes annotated to more specific terms (3):
- CYP27A1 (cytochrome P450 family 27 subfamily A member 1)
- UGT1A4 (UDP glucuronosyltransferase family 1 member A4)
- UGT1A3 (UDP glucuronosyltransferase family 1 member A3)
